Regulator: C80913
Species: Mus musculus
Database: RegNetwork

Targets (10):
- Polr2f (polymerase (RNA) II (DNA directed) polypeptide F)
- Polr2d (polymerase (RNA) II (DNA directed) polypeptide D)
- Polr2l (polymerase (RNA) II (DNA directed) polypeptide L)
- Polr2g (polymerase (RNA) II (DNA directed) polypeptide G)
- Polr2e (polymerase (RNA) II (DNA directed) polypeptide E)
- Polr2h (polymerase (RNA) II (DNA directed) polypeptide H)
- Dmap1 (DNA methyltransferase 1-associated protein 1)
- Polr2j (polymerase (RNA) II (DNA directed) polypeptide J)
- Polr2i (polymerase (RNA) II (DNA directed) polypeptide I)
- Polr2b (polymerase (RNA) II (DNA directed) polypeptide B)
